Relations of Homo sapiens SLC13A2 in MSigDB transcription factor motif sets, through Pathway Commons

SLC13A2 has its expression controlled by HNF1A; LEF1.